# homeodomain

Organism: Homo sapiens
Source: Harmonizome dataset GeneRIF Biological Term Annotations
Set type: biological term
Association: gene-biological term associations from literature-supported statements describing functions of genes
Measurement: association by literature curation

Genes (82):
- TH (tyrosine hydroxylase)
- KDM5C (lysine demethylase 5C)
- AIRE (autoimmune regulator)
- LHX3 (LIM homeobox 3)
- TBX1 (T-box transcription factor 1)
- HIPK2 (homeodomain interacting protein kinase 2)
- LHX1 (LIM homeobox 1)
- PCTP (phosphatidylcholine transfer protein)
- CLDN1 (claudin 1)
- ARX (aristaless related homeobox)
- IFNA1 (interferon alpha 1)
- FSHB (follicle stimulating hormone subunit beta)
- SHOX (SHOX homeobox)
- PRKCZ (protein kinase C zeta)
- DBH (dopamine beta-hydroxylase)
- POU2F1 (POU class 2 homeobox 1)
- VEGFA (vascular endothelial growth factor A)
- NKX2-1 (NK2 homeobox 1)
- RELA (RELA proto-oncogene, NF-kB subunit)
- HOXC4 (homeobox C4)
- TLX2 (T cell leukemia homeobox 2)
- TRG-CCC1-1 (tRNA-Gly (anticodon CCC) 1-1)
- GNRH1 (gonadotropin releasing hormone 1)
- WNT5A (Wnt family member 5A)
- MEIS1 (Meis homeobox 1)
- DSC2 (desmocollin 2)
- HIF1AN (hypoxia inducible factor 1 subunit alpha inhibitor)
- HHEX (hematopoietically expressed homeobox)
- PBX2 (PBX homeobox 2)
- HOPX (HOP homeobox)
- PHF6 (PHD finger protein 6)
- SMAD4 (SMAD family member 4)
- ATP6V0C (ATPase H+ transporting V0 subunit c)
- HOXB6 (homeobox B6)
- NKX2-5 (NK2 homeobox 5)
- DLX2 (distal-less homeobox 2)
- EYA1 (EYA transcriptional coactivator and phosphatase 1)
- HOXA11 (homeobox A11)
- BRAF (B-Raf proto-oncogene, serine/threonine kinase)
- PITX1 (paired like homeodomain 1)
- MSX1 (msh homeobox 1)
- KAT6B (lysine acetyltransferase 6B)
- PBX1 (PBX homeobox 1)
- CERS2 (ceramide synthase 2)
- MIXL1 (Mix paired-like homeobox)
- ACOT13 (acyl-CoA thioesterase 13)
- PKNOX1 (PBX/knotted 1 homeobox 1)
- KAT6A (lysine acetyltransferase 6A)
- HOXA13 (homeobox A13)
- H3-4 (H3.4 histone, cluster member)
- TBXT (T-box transcription factor T)
- RECQL4 (RecQ like helicase 4)
- IL10 (interleukin 10)
- CDX2 (caudal type homeobox 2)
- ALX4 (ALX homeobox 4)
- PROX1 (prospero homeobox 1)
- PTPA (protein phosphatase 2 phosphatase activator)
- HOXD13 (homeobox D13)
- NUP98 (nucleoporin 98 and 96 precursor)
- PITX2 (paired like homeodomain 2)
- TP53 (tumor protein p53)
- HMX1 (H6 family homeobox 1)
- LMX1B (LIM homeobox transcription factor 1 beta)
- CITED2 (Cbp/p300 interacting transactivator with ED-rich tail 2)
- PHOX2A (paired like homeobox 2A)
- CUX1 (cut like homeobox 1)
- PRKAR1B (protein kinase cAMP-dependent type I regulatory subunit beta)
- BRPF1 (bromodomain and PHD finger containing 1)
- MSX2 (msh homeobox 2)
- HIPK4 (homeodomain interacting protein kinase 4)
- VSX2 (visual system homeobox 2)
- PHF20 (PHD finger protein 20)
- DLX5 (distal-less homeobox 5)
- CBX4 (chromobox 4)
- ING1 (inhibitor of growth family member 1)
- NKX3-1 (NK3 homeobox 1)
- NANOG (Nanog homeobox)
- HOXA9 (homeobox A9)
- CLDN2 (claudin 2)
- PAX3 (paired box 3)
- GRK1 (G protein-coupled receptor kinase 1)
- DLX3 (distal-less homeobox 3)
